Organism: Homo sapiens
Source: Alliance of Genome Resources disease annotations
Evidence codes: IAGP association of genotype and phenotype

Associated genes (1):
- TTN (titin): implicated, IAGP

Disease: hypertrophic cardiomyopathy 9
A familial hypertrophic cardiomyopathy that has material basis in heterozygous mutation in the TTN gene on chromosome 2q31.
Identifier: DOID:0110315
Synonyms: cardiomyopathy, familial hypertrophic, 9; CMH9
Parent terms: is a familial hypertrophic cardiomyopathy
